Gene list: cellular response to virus
Species: Homo sapiens
Database: Harmonizome dataset GO Biological Process Annotations 2023
Description: Any process that results in a change in state or activity of a cell (in terms of movement, secretion, enzyme production, gene expression, etc.) as a result of a stimulus from a virus. (Gene Ontology, GO_0098586)
Link: http://amigo.geneontology.org/amigo/term/GO_0098586
Set type: biological process
Association: gene-biological process associations from curated gene annotations
Measurement: association by literature curation

Genes (65):
- BAX (BCL2 associated X, apoptosis regulator)
- OAS1 (2'-5'-oligoadenylate synthetase 1)
- IFNGR1 (interferon gamma receptor 1)
- IRGM (immunity related GTPase M)
- POU2F2 (POU class 2 homeobox 2)
- IFNA21 (interferon alpha 21)
- HSP90AA1 (heat shock protein 90 alpha family class A member 1)
- IFNE (interferon epsilon)
- IFNA8 (interferon alpha 8)
- IFNA1 (interferon alpha 1)
- RRP1B (ribosomal RNA processing 1B)
- POU2AF1 (POU class 2 homeobox associating factor 1)
- IFNLR1 (interferon lambda receptor 1)
- IFNL1 (interferon lambda 1)
- IFNA14 (interferon alpha 14)
- IFNK (interferon kappa)
- NLRP3 (NLR family pyrin domain containing 3)
- IFNL4 (interferon lambda 4 (gene/pseudogene))
- PYDC5 (pyrin domain containing 5)
- CXCL10 (C-X-C motif chemokine ligand 10)
- IFNB1 (interferon beta 1)
- IFNA4 (interferon alpha 4)
- CCL5 (C-C motif chemokine ligand 5)
- IFI6 (interferon alpha inducible protein 6)
- IFNA16 (interferon alpha 16)
- IFNA10 (interferon alpha 10)
- TYK2 (tyrosine kinase 2)
- IFNA7 (interferon alpha 7)
- CHUK (component of inhibitor of nuclear factor kappa B kinase complex)
- IFNA5 (interferon alpha 5)
- IFNA2 (interferon alpha 2)
- IFIH1 (interferon induced with helicase C domain 1)
- IFNAR1 (interferon alpha and beta receptor subunit 1)
- IL6 (interleukin 6)
- IL10RB (interleukin 10 receptor subunit beta)
- GSDME (gasdermin E)
- IRF3 (interferon regulatory factor 3)
- VWCE (von Willebrand factor C and EGF domains)
- ZC3H12A (zinc finger CCCH-type containing 12A)
- IL21 (interleukin 21)
- MAPK11 (mitogen-activated protein kinase 11)
- JAK2 (Janus kinase 2)
- IFNA17 (interferon alpha 17)
- ARF1 (ARF GTPase 1)
- IFNGR2 (interferon gamma receptor 2)
- IFNA6 (interferon alpha 6)
- GBF1 (golgi brefeldin A resistant guanine nucleotide exchange factor 1)
- IFNL2 (interferon lambda 2)
- MAPK14 (mitogen-activated protein kinase 14)
- DDX3X (DEAD-box helicase 3 X-linked)
- IFNW1 (interferon omega 1)
- CCL19 (C-C motif chemokine ligand 19)
- TOMM70 (translocase of outer mitochondrial membrane 70)
- JAK1 (Janus kinase 1)
- IFNAR2 (interferon alpha and beta receptor subunit 2)
- FMR1 (fragile X messenger ribonucleoprotein 1)
- IFNL3 (interferon lambda 3)
- IFNG (interferon gamma)
- LGALS8 (galectin 8)
- IRF5 (interferon regulatory factor 5)
- RIOK3 (RIO kinase 3)
- HIF1A (hypoxia inducible factor 1 subunit alpha)
- LGALS9 (galectin 9)
- IL12A (interleukin 12A)
- EIF5A (eukaryotic translation initiation factor 5A)
